Organism: Rattus norvegicus
Source: Gene Ontology annotations
Aspect: biological process
Evidence codes: IDA direct assay; IEA electronic annotation; IMP mutant phenotype; ISO sequence orthology

Genes annotated directly (6):
- Cyp4f18 (cytochrome P450, family 4, subfamily f, polypeptide 18): involved in, ISO
- Cyp4f40 (cytochrome P450, family 4, subfamily f, polypeptide 40): involved in, ISO
- Cyp2u1 (cytochrome P450, family 2, subfamily u, polypeptide 1): involved in, IEA; ISO
- Cyp4f1 (cytochrome P450, family 4, subfamily f, polypeptide 1): involved in, IDA PMID:14634044
- Cyp4f4 (cytochrome P450, family 4, subfamily f, polypeptide 4): involved in, IDA PMID:14634044
- Ahr (aryl hydrocarbon receptor): involved in, IMP PMID:19889059

Shown not to apply (1):
- Cyp4a1 (cytochrome P450, family 4, subfamily a, polypeptide 1): involved in, ISO

GO term: omega-hydroxylase P450 pathway
The chemical reactions and pathways by which arachidonic acid is converted to other compounds initially by omega-hydroxylation.
Identifier: GO:0097267
Synonyms: P450 omega-hydroxylase pathway
Parent terms: is a arachidonate metabolic process
